ZBTB1 (zinc finger and BTB domain containing 1)
Homo sapiens, ChEA3 tissue library, skin

Content: genes co-expressed with the factor in samples of this tissue

Co-expressed genes (300):
HECTD1 CRYBG3 RANBP2 ARHGAP5 TAOK1 ARHGEF12 DENND4C LNPEP CEP350 MACF1 SYNE2 USP24 SMCHD1 DDX6 RNF169 UTRN SETX RALGAPA1 RLIM PPP4R3B BLTP1 SPAG9 ITSN2 RBL2 IL18R1
ELF2 LRBA DOP1A SPG11 KTN1 RAPGEF5 HAPSTR1 ATP11B ITGAV DICER1 AFF4 MYCBP2 ZNF436 SESN3 SLK BACH1 PALMD AHR ACAP2 SP3 ELF1 PCM1 HERC1 APPL1 AKAP13
STRN BRWD1 MED13 TRIP12 RAB27B RP11-613F22.6 NUFIP2 CNOT6L ZDHHC20 WDFY3 VPS13A PANK3 SECISBP2L AHNAK TOP2B SOS1 NIPBL LY75-CD302 KDM7A HIPK3 KDM3A NCKAP1 DSP SOS2 PCNX1
CCDC186 PICALM ARFGEF2 VPS13D ZFYVE9 RP11-322D14.1 BRAF DIP2B FRYL TET2 MNDA DMXL1 OGFRL1 WAPL PIK3R1 ERAP1 JAK2 CTNND1 DST FBXL3 ZNF460 PURB ANKHD1 GOLGB1 MARK3P1
CHD2 MBNL1 FBXO30 ATP13A4 PDS5A MAP3K2 STAG1 MCL1 RNF19A UBR3 DYRK2 CDC14A DSC3 WDR26 EXOC8 RPS6KA3 EIF2AK3 IDE RESF1 PIK3C2G DYRK1A ZBED6 ELK4 ITPR2 ITPR1
MAN1A2 SACK1B EXOC5 ASH1L ZBTB44 AKAP9 KIF5B NAMPT FGL2 CYLD EIF4G2 GCOM1 VCPIP1 GPR79P SPINK5 ANKRD12 FLG B4GALNT2 IQGAP1 CEP120 FNTA RIMBP3 FLG2 RC3H2 MED13L
VPS54 ADAM17 EPC2 PIK3CG CCSER2 PBRM1 SLC30A1 WWP1 CD69 RELCH UBR5 MEF2A MTND4P23 SNRK RP11-255H23.5 FEM1C CLK1 PATJ ESYT2 RSRC2 CPEB4 RPL13AP5 PLA2R1 SMG1 FBXO11
GK5 SF3B1 TPR ANKRD17 MBNL3 NRIP1 TMF1 ZNF91 ZNF638 REV1 DENND11 SCAF11 KAT6A PCF11 PLXDC2 AKAP11 GIGYF2 UBXN7 TLR1 MGAT4A FBXO28 RIF1 RP11-248J23.7 ZNF770 NR2C2
RPS16P5 MON2 MORC3 USP25 PIK3C2A PTGER4 ARHGAP10 TRPM7 ABHD13 RALGAPA2 PRKCH ZNF644 IVNS1ABP FMO2 PDE4D COG5 VAV3 RLF CCSER1 MIB1 PHIP ZNF782 ACSL1 TRAPPC8 HMBOX1
GSAP CD46 FRMD4B AC096921.2 USP12 AC004022.8 SON TP53INP1 ZC3H6 ADGRL3 PDSS1P1 LPAR6 TRAPPC11 DIS3 CUL3 ZNF776 RBM33 NR3C2 GCSAM SH3GLB1 NBPF19 SMG1P1 SCAF8 GOLGA4 DSG1
STAT3 LATS1 GAB1 NDUFS1 EHF SENP6 AGFG1 PLEKHG1 KLHL11 LDLRAD4 ZNF267 FAT1 CAST OPA1 ANGPTL1 DSC1 HELZ PTPRE TC2N KMT2C ZNF24 DENND6A BTAF1 BCLAF1 PIK3CA
ARHGAP32 GCNT1P1 UBE3A CTD-2114J12.1 EPC1 USP15 ARPP19 DDX3X OSBPL8 VPS13C LTN1 MFN1 METTL21AP1 KIAA0232 ZNRF2 SETD2 FGD6 KRIT1 ENDOD1 AP1G1 SNX13 XIAP WDFY2 CEP192 RAPH1
